DCTN4
Homo sapiens, Enrichr library BioPlex 2017

Set type: proteins that physically interact with the named protein or belong to its complex
Resource: http://bioplex.hms.harvard.edu/

Genes (17):
- ACTR1B (actin related protein 1B)
- PDGFD (platelet derived growth factor D)
- KLHL2 (kelch like family member 2)
- C4BPB (complement component 4 binding protein beta)
- DCTN1 (dynactin subunit 1)
- CAPZA2 (capping actin protein of muscle Z-line subunit alpha 2)
- DCTN6 (dynactin subunit 6)
- BMERB1 (bMERB domain containing 1)
- MAPK8IP3 (mitogen-activated protein kinase 8 interacting protein 3)
- CSPP1 (centrosome and spindle pole associated protein 1)
- MIS18A (MIS18 kinetochore protein A)
- UQCRH (ubiquinol-cytochrome c reductase hinge protein)
- RPS19BP1 (ribosomal protein S19 binding protein 1)
- DEFB127 (defensin beta 127)
- GPS2 (G protein pathway suppressor 2)
- DCTN2 (dynactin subunit 2)
- RIC8A (RIC8 guanine nucleotide exchange factor A)
